microRNA set: NONHSAG021636
Species: Homo sapiens
Database: miEAA, NPInter mature

microRNAs (2):
hsa-miR-129-5p hsa-miR-670-5p
